Organism: Homo sapiens
Source: Harmonizome dataset Reactome Pathways 2024
Set type: pathway
Association: protein-pathway associations from curated pathways
Measurement: association by literature curation

Genes (44):
COG4 ALPP GOSR2 STX16 RGP1 STX5 RIC1 GOLIM4 GOSR1 VTI1A CUX1 CYTH3 MAN1C1 STX6 CYTH2 VPS45 NAPG COG7 MAN1A2 RAB39A SNAP29 GOLGA5 COG3 NAPB CYTH1
MAN1A1 RAB36 NSF COG5 COG6 RAB33B NAPA CYTH4 RAB30 MAN2A1 YKT6 MAN2A2 BET1L TRIP11 COG8 COG2 COG1 ARF1 RAB41

Gene set: Intra-Golgi traffic
Link: https://reactome.org/PathwayBrowser/#/R-HSA-6811438
